ESE3 (AT5G25190) (part 2 of 2)
Arabidopsis thaliana, AGRIS AtRegNet

DAP-seq targets, PMID 27203113, continued:
AT4G20820, AT4G20830, AT4G20840, AT4G21140, AT4G21437, AT4G21620, AT4G21660, AT4G21740, AT4G21780, AT4G21820, AT4G21903, AT4G22020, AT4G22030, AT4G22240, AT4G22290, AT4G22470, AT4G22490, AT4G22505, AT4G22530, AT4G22770, AT4G22810, AT4G22830, AT4G23330, AT4G23500, AT4G23540,
AT4G23930, AT4G24050, AT4G24060, AT4G24110, AT4G24231, AT4G24310, AT4G24610, AT4G24760, AT4G24970, AT4G24977, AT4G25070, AT4G25170, AT4G25390, AT4G25410, AT4G25770, AT4G25830, AT4G25835, AT4G26120, AT4G26310, AT4G26480, AT4G26550, AT4G26830, AT4G26980, AT4G27240, AT4G27250,
AT4G27350, AT4G27585, AT4G27640, AT4G27850, AT4G27870, AT4G28010, AT4G28080, AT4G28100, AT4G28180, AT4G28240, AT4G28330, AT4G28350, AT4G28420, AT4G28460, AT4G28790, AT4G28800, AT4G28811, AT4G28890, AT4G29000, AT4G29020, AT4G29030, AT4G29100, AT4G29110, AT4G29240, AT4G29310,
AT4G29390, AT4G29490, AT4G29560, AT4G29570, AT4G29590, AT4G29600, AT4G29610, AT4G29640, AT4G29650, AT4G29780, AT4G29905, AT4G30040, AT4G30072, AT4G30097, AT4G30150, AT4G30230, AT4G30350, AT4G30370, AT4G30390, AT4G30460, AT4G31010, AT4G31430, AT4G31615, AT4G31620, AT4G31890,
AT4G32020, AT4G32030, AT4G32090, AT4G32290, AT4G32340, AT4G32460, AT4G32920, AT4G33040, AT4G33060, AT4G33310, AT4G33440, AT4G33660, AT4G33905, AT4G33940, AT4G33970, AT4G33985, AT4G34215, AT4G34265, AT4G34290, AT4G34310, AT4G34450, AT4G34480, AT4G34500, AT4G34540, AT4G34630,
AT4G34910, AT4G34950, AT4G35070, AT4G35160, AT4G35240, AT4G35320, AT4G35380, AT4G35400, AT4G35500, AT4G35730, AT4G35750, AT4G35850, AT4G35910, AT4G35985, AT4G36032, AT4G36105, AT4G36180, AT4G36210, AT4G36230, AT4G36420, AT4G36610, AT4G36680, AT4G36750, AT4G36850, AT4G36970,
AT4G36988, AT4G37022, AT4G37280, AT4G37380, AT4G37420, AT4G37432, AT4G37445, AT4G37480, AT4G37520, AT4G37660, AT4G37690, AT4G37895, AT4G37900, AT4G38040, AT4G38090, AT4G38120, AT4G38215, AT4G38225, AT4G38250, AT4G38552, AT4G38640, AT4G38660, AT4G38670, AT4G38710, AT4G39200,
AT4G39240, AT4G39404, AT4G39470, AT4G39590, AT4G39720, AT4G39760, AT4G39795, AT4G39860, AT4G39952, AT4G39955, AT4G40070, AT4G40080, AT5G01170, AT5G01175, AT5G01210, AT5G01215, AT5G01250, AT5G01300, AT5G01420, AT5G01670, AT5G01780, AT5G01790, AT5G01849, AT5G01880, AT5G02140,
AT5G02160, AT5G02220, AT5G02240, AT5G02430, AT5G02460, AT5G02530, AT5G02590, AT5G02850, AT5G02870, AT5G02970, AT5G03010, AT5G03110, AT5G03120, AT5G03140, AT5G03230, AT5G03285, AT5G03345, AT5G03380, AT5G03390, AT5G03460, AT5G03560, AT5G03660, AT5G03980, AT5G04160, AT5G04170,
AT5G04310, AT5G04390, AT5G04480, AT5G04500, AT5G04610, AT5G04680, AT5G04690, AT5G04760, AT5G04810, AT5G04880, AT5G04910, AT5G04970, AT5G05090, AT5G05230, AT5G05250, AT5G05550, AT5G05670, AT5G05790, AT5G05830, AT5G06050, AT5G06210, AT5G06280, AT5G06330, AT5G06380, AT5G06520,
AT5G06700, AT5G07020, AT5G07490, AT5G07730, AT5G07740, AT5G08139, AT5G08400, AT5G08540, AT5G08580, AT5G08720, AT5G09430, AT5G09560, AT5G09580, AT5G09620, AT5G09760, AT5G09850, AT5G09976, AT5G10060, AT5G10120, AT5G10130, AT5G10350, AT5G10560, AT5G10700, AT5G10760, AT5G10770,
AT5G10900, AT5G11000, AT5G11070, AT5G11090, AT5G11230, AT5G11310, AT5G11350, AT5G11550, AT5G11570, AT5G11620, AT5G11650, AT5G11660, AT5G11700, AT5G11770, AT5G11840, AT5G11940, AT5G11990, AT5G12100, AT5G12190, AT5G12270, AT5G12340, AT5G12930, AT5G12980, AT5G13090, AT5G13100,
AT5G13260, AT5G13340, AT5G13720, AT5G13760, AT5G14011, AT5G14105, AT5G14230, AT5G14280, AT5G14370, AT5G14690, AT5G14700, AT5G14720, AT5G14730, AT5G14790, AT5G14850, AT5G14860, AT5G14900, AT5G14920, AT5G15050, AT5G15060, AT5G15200, AT5G16070, AT5G16200, AT5G16220, AT5G16235,
AT5G16250, AT5G16340, AT5G16350, AT5G16420, AT5G16550, AT5G16740, AT5G16860, AT5G17040, AT5G17070, AT5G17350, AT5G17460, AT5G17600, AT5G17670, AT5G17760, AT5G17780, AT5G17830, AT5G17980, AT5G18180, AT5G18210, AT5G18350, AT5G18550, AT5G18800, AT5G19025, AT5G19050, AT5G19070,
AT5G19090, AT5G19100, AT5G19110, AT5G19120, AT5G19172, AT5G19290, AT5G19370, AT5G19480, AT5G19570, AT5G19680, AT5G19800, AT5G19810, AT5G19860, AT5G19900, AT5G19950, AT5G20110, AT5G20190, AT5G20200, AT5G20370, AT5G20670, AT5G20740, AT5G20790, AT5G20870, AT5G21020, AT5G21100,
AT5G21105, AT5G21110, AT5G21130, AT5G21280, AT5G21940, AT5G21960, AT5G22150, AT5G22180, AT5G22310, AT5G22340, AT5G22390, AT5G22620, AT5G22780, AT5G22840, AT5G22850, AT5G22970, AT5G23100, AT5G23170, AT5G23250, AT5G23575, AT5G23680, AT5G23700, AT5G23850, AT5G23870, AT5G23920,
AT5G23930, AT5G23950, AT5G24000, AT5G24070, AT5G24318, AT5G24430, AT5G24450, AT5G24460, AT5G24500, AT5G24570, AT5G24580, AT5G24990, AT5G25010, AT5G25070, AT5G25080, AT5G25170, AT5G25265, AT5G25400, AT5G25450, AT5G25550, AT5G25590, AT5G25754, AT5G25800, AT5G25840, AT5G25940,
AT5G26110, AT5G26180, AT5G26600, AT5G26622, AT5G26790, AT5G26960, AT5G27370, AT5G27400, AT5G27410, AT5G27690, AT5G27730, AT5G27889, AT5G27900, AT5G27920, AT5G27970, AT5G27980, AT5G27990, AT5G28040, AT5G28300, AT5G31804, AT5G32470, AT5G33280, AT5G34930, AT5G35090, AT5G35170,
AT5G35660, AT5G35760, AT5G35930, AT5G35970, AT5G36210, AT5G37445, AT5G37670, AT5G37790, AT5G38197, AT5G38212, AT5G38220, AT5G38300, AT5G38310, AT5G38520, AT5G38610, AT5G38720, AT5G38830, AT5G39000, AT5G39020, AT5G39030, AT5G39785, AT5G40040, AT5G40140, AT5G40150, AT5G40250,
AT5G40316, AT5G40460, AT5G40500, AT5G40720, AT5G40800, AT5G40860, AT5G40970, AT5G41130, AT5G41290, AT5G41400, AT5G41450, AT5G41460, AT5G41612, AT5G41620, AT5G41710, AT5G41765, AT5G41800, AT5G41810, AT5G41920, AT5G41940, AT5G42050, AT5G42120, AT5G42250, AT5G42405, AT5G42420,
AT5G42440, AT5G42765, AT5G42825, AT5G42860, AT5G42950, AT5G43020, AT5G43190, AT5G43420, AT5G43590, AT5G43660, AT5G43680, AT5G43870, AT5G43950, AT5G44060, AT5G44080, AT5G44170, AT5G44230, AT5G44260, AT5G44350, AT5G44450, AT5G44540, AT5G44570, AT5G45640, AT5G45700, AT5G45790,
AT5G45920, AT5G46595, AT5G46640, AT5G46730, AT5G46780, AT5G46890, AT5G47030, AT5G47050, AT5G47090, AT5G47550, AT5G47830, AT5G48360, AT5G48430, AT5G48530, AT5G48560, AT5G48590, AT5G48760, AT5G48960, AT5G49110, AT5G49138, AT5G49180, AT5G49280, AT5G49350, AT5G49440, AT5G49470,
AT5G49555, AT5G49560, AT5G49665, AT5G49700, AT5G49840, AT5G50010, AT5G50011, AT5G50012, AT5G50350, AT5G50360, AT5G50450, AT5G50780, AT5G50860, AT5G51110, AT5G51150, AT5G51300, AT5G51440, AT5G51590, AT5G51610, AT5G51680, AT5G51770, AT5G51800, AT5G51910, AT5G51920, AT5G51950,
AT5G52020, AT5G52030, AT5G52050, AT5G52370, AT5G52420, AT5G52430, AT5G52530, AT5G52610, AT5G53010, AT5G53030, AT5G53270, AT5G53440, AT5G53620, AT5G53750, AT5G53850, AT5G54100, AT5G54300, AT5G54400, AT5G54520, AT5G54540, AT5G54630, AT5G54870, AT5G55040, AT5G55060, AT5G55180,
AT5G55210, AT5G55350, AT5G55507, AT5G55560, AT5G55580, AT5G56050, AT5G56140, AT5G56590, AT5G56960, AT5G56980, AT5G57070, AT5G57080, AT5G57130, AT5G57210, AT5G57290, AT5G57345, AT5G57391, AT5G57410, AT5G57480, AT5G57710, AT5G57790, AT5G58090, AT5G58210, AT5G58400, AT5G58490,
AT5G58520, AT5G58530, AT5G58610, AT5G58680, AT5G58720, AT5G58900, AT5G58930, AT5G58990, AT5G59000, AT5G59070, AT5G59170, AT5G59530, AT5G59732, AT5G59770, AT5G59790, AT5G60070, AT5G60250, AT5G60260, AT5G60460, AT5G60615, AT5G60680, AT5G60700, AT5G60710, AT5G60800, AT5G60820,
AT5G60840, AT5G61350, AT5G61412, AT5G61490, AT5G61510, AT5G61520, AT5G61560, AT5G61610, AT5G61620, AT5G61750, AT5G62065, AT5G62080, AT5G62210, AT5G62280, AT5G62370, AT5G62560, AT5G62580, AT5G62623, AT5G62650, AT5G62720, AT5G62730, AT5G62760, AT5G62770, AT5G62820, AT5G62840,
AT5G62865, AT5G62930, AT5G63120, AT5G63130, AT5G63180, AT5G63290, AT5G63350, AT5G63380, AT5G63440, AT5G63480, AT5G63620, AT5G63690, AT5G64090, AT5G64230, AT5G64320, AT5G64420, AT5G64430, AT5G64572, AT5G64640, AT5G64730, AT5G64910, AT5G65100, AT5G65170, AT5G65180, AT5G65220,
AT5G65300, AT5G65320, AT5G65440, AT5G65480, AT5G65520, AT5G65570, AT5G65620, AT5G65660, AT5G65860, AT5G65920, AT5G65925, AT5G66440, AT5G66558, AT5G66560, AT5G66580, AT5G66650, AT5G66660, AT5G66770, AT5G66810, AT5G66840, AT5G66860, AT5G66985, AT5G67000, AT5G67010, AT5G67020,
AT5G67170, AT5G67200, AT5G67290, AT5G67411, AT5G67430, AT5G67455, AT5G67640, ATAF1, ATBETAFRUCT4, ATCHR12, ATCTH, ATE1, ATECP31, ATG8H, ATH9, ATHB13, ATL2, ATL43, ATL5, ATL8, ATL9, ATLP-1, ATML1, ATNTT2, ATP-PRT1,
ATP-PRT2, ATPD, ATPI4K ALPHA, ATPMEPCRB, ATPMEPCRC, ATPMEPCRD, ATRER1C1, ATS1, AtSPO22, ATX2, ATXR2, ATZW10, AUF1, AUF2, AUG1, AUG3, AUX1, AVA-P4, AXR3, AXS2, AZG1, AZG2, B160, B73, BAG1,
BAG4, BAG5, BAM1, BAP1, BAP2, BAT1, BBX12, BBX13, BBX14, BBX18, BBX26, BBX28, BBX32, BCA4, BCAT3, BCP1, BEH1, BEL1, BEL10, BEN1, BES1, BETA-OHASE 1, BGAL10, BGAL14, BGAL16,
BGAL5, BGAL8, BGLU25, BGLU43, BGLU46, bHLH093, BHLH92, BIM1, BIO1, BLH2, BLH4, BLI, BLOS1, BMY2, BMY3, BOA, BON2, BPC1, BPEp, BRG1, BRG2, BRG3, BRXL4, BSK1, BSK10,
BSK11, BSK3, BSK7, BSK9, BSL1, BSL2, BSL3, BTS, BUD2, BXL2, BZIP25, BZIP34, bZIP52, BZIP60, BZO2H1, BZR1, C/VIF2, C4H, CAF1, CAF2, CAK4, CalS7, CAMBP25, CAO, CAP1,
CAT6, CAT7, CAT9, CAX11, CB5-C, CBF2, CBL3, CCB3, CCD7, CCD8, CCMH, CCR1, CCR3, CCR4, CCS52A2, CDA1, CDC48C, CDEF1, CDF3, CDKC2, CEJ1, CEN2, CESA1, CEV1, CHB3,
CHC1, CHI, CHLM, CHX16, CHX25, chx28, CIB1, CID11, CID12, CIL, CINV1, CIP8, CIPK15, CIPK18, CIPK22, CIPK25, CIPK4, CIPK5, CIPK7, CKA2, ckl12, CKL2, CKS, CKX2, CKX3,
CKX4, CKX7, CLC-E, CLC2, CLE14, CLE17, CLE42, CLE9, CLH1, CLS, CLT1, CLT3, CLV1, CML37, CMPG1, CMPG2, CNGC10, CNGC18, CNGC4, CNI1, COAD, COBL7, COG0212, COL4, COL5,
COPT1, COPT3, COPT5, COS1, CP1, CP33, CPD, cpHsc70-1, CPK13, CPK16, CPK9, CPNIFS, CPSF30, cPT4, CR88, CRD1, CRF1, CRF2, CRF3, CRF4, CRF5, CRF6, CRF7, CRF8, CRF9,
CRK10, CRK11, CRK3, CRK34, CRK4, CRK7, CRR21, CRY3, CSDP1, CSLC04, CSLC12, CSLC6, CSLE1, CSP3, CSP41A, CTL2, CTR1, CUC2, CUL4, CWINV5, CWLP, CXE13, CXE17, CXE20, CXIP1,
CYCD5;1, CYCP1;1, CYCP4;1, CYP707A2, CYP707A3, CYP708A3, CYP710A2, CYP71A13, CYP71B37, CYP721A1, CYP76C7, CYP77A4, CYP77A6, CYP78A9, CYP79B3, CYP81D1, CYP81D2, CYP81D3, CYP81D4, CYP81D5, CYP81F2, CYP81F3, CYP81F4, CYP81G1, CYP83B1,
CYP84A4, CYP86A1, CYP86A2, CYP86A4, CYP86A8, CYP86B1, CYP89A2, CYP89A3, CYP89A9, CYP91A2, CYP94B1, CYP94B2, CYP94B3, CYP94D1, CYP94D2, CYP98A3, DAA1, DABB1, DAU2, DBP1, DCI1, DCL1, DDF1, ddf2, DEAR2,
DEAR3, DEG10, delta-ADR, DELTA-TIP, DET2, DFO, DGD1, DGK7, DGR1, DGR2, DHAR3, DHNAT2, DHS1, DI21, DIC2, DIC3, DIN10, DIP2, DiT2.2, DJ1F, DL3, DOF4.7, DOT1, DOT5, DPA4,
DPBF2, DREB1A, DRNL, DRT100, DRT102, DSI-1VOC, E1 ALPHA, E2F3, EBP, EC1.5, ECI1, ECP63, ECT5, EDA10, EDA18, EDA32, EDA4, EDA8, EDA9, EDD1, EDL3, EGL3, EID1, EIF2, EIF4B1,
EIF4B2, EIF4G, eIFiso4G2, EIR1, ELC, ELC-Like, ELF4-L1, ELF5, ELF7, ELI3-2, ELIP1, EMB1135, EMB1270, emb1513, emb1688, EMB1789, EMB1793, emb1796, EMB1865, EMB2219, EMB2271, EMB2369, EMB2421, emb2444, EMB2654,
EMB2730, EMB2752, EMB2756, EMB2766, EMB2795, EMB3003, EMB3114, EMB3131, EMB3135, EMB3143, EMB3144, EMB3147, EMB93, EMB975, ENODL14, ENODL16, ENODL17, ENODL19, ENODL2, ENODL3, ENODL5, EPF2, ERD1, ERD3, ERD5,
ERF-1, ERF1, ERF10, ERF104, ERF11, ERF12, ERF13, ERF14, ERF2, ERF3, ERF38, ERF4, ERF5, ERF6, ERF7, ERF8, ERF9, ERG28, ERL1, ERL2, ESC, ESE1, ESK1, ESR1, ETO1,
EULS3, EXL2, EXL3, EXL5, EXO70B2, EXO70C1, EXO70D1, EXO70D3, EXO70H3, EXO70H4, EXO84B, EXP3, EXPA10, EXPA11, EXPA12, EXPA13, EXPA14, EXPA16, EXPA17, EXPA19, EXPA4, EXPA5, EXPA7, EXPB1, EXPB4,
EXT12, FAB1B, FAC1, FACE2, FAD2, FAD3, FAO3, FAP1, FBA1, FBA4, FBA5, FBH1, FBH4, FBL17, FCLY, FD1, FER1, FH19, FH3, FH4, FH6, FH8, FIB2, FIP1, FIP2,
FLA1, FLA10, FLA17, FLA18, FLA2, FLA8, FOLT1, FP3, FRA8, FRB1, FRI, FRL2, FRUCT5, FTRA1, FTRA2, ftsh10, ftsh3, FTSH6, FZL, G1, G18F, GA2OX2, GA3OX4, GAE1, GAE2,
GAE3, GAE5, GAE6, GAI, GALS1, GALS2, GALS3, GAMMA CAL2, GAMMA-H2AX, GAMT1, GAMT2, GATA1, GATA12, GATA19, GATA2, GATA4, GATA7, GATA9, GATL2, GATL3, GATL5, GATL6, GATL7, GAUT11, GBF4,
GCL1, GCR1, GDU1, GDU4, GEA6, GEK1, GGPS4, GGR, GGT4, GH3.1, GH9A1, GH9B1, GH9B13, GH9B6, GH9B7, GH9B8, GH9C2, GIK, GIL1, GIP1, GIS2, GL22, GL3, GlcNAc1pUT1, GLDH,
GLDP2, GLIP5, GLIP6, GLN1;4, GLP10, GLT1, GLYI7, GolS1, GONST2, GPAT4, GPAT5, GPAT6, GPP1, GPT, GPT1, GR, GR-RBP1, GRF2, GRF3, GRP17, GRP2, GRP23, GRP2B, GRP3S, GRP5,
GRP7, GRP9, GRV2, GSL05, GSL1, GSO2, GSTU13, GT18, GT72B1, GTE7, GTF2H2, GTL1, GTR2, GulLO4, GulLO6, GUN4, GXM2, GXMT1, GYRA, HA2, HAG1, HAI1, HAI2, HAM1, HAM2,
HAM3, HAP2, HAT1, HAT22, HAT9, HB-7, HB16, HB17, HB22, HB23, HB24, HB25, HB26, HB27, HB28, HB30, HB32, HB33, HB34, HB4, HB5, HB6, HCD1, HCEF1, HCF243,
HDA6, HDA7, HDG1, HDG11, HDG9, HDR, HEB1, HEC1, HEC2, HEC3, HEN4, HHP3, HINT 2, HIP1, HIPP21, HIPP27, HIT3, HKL1, HKL3, HL, HLS1, HMA5, HMG1, HMGA, HMT-1,
HOG1, HON4, HON5, HOS3-1, HPL1, HR4, HRS1, HSF1, HSF3, HSF4, HSFA3, HSFA8, HSFB3, HSFB4, HSK, HSL1, HSL2, HSPRO2, HTA6, HUA1, HVA22E, HVA22H, HVA22K, HXK2, HYR1,
IAA12, IAA13, IAA16, IAA7, IAGLU, IAMT1, IAR4, IBH1, IBR10, ICK1, ICK3, ICK6, ICL, ICME-LIKE1, IDD1, IDD12, IDD4, IDD5, IGMT1, ILP1, IMD1, IMD3, IMPA-2, IMPA-7, IMPL1,
IMS1, IND, IPMI1, IPMI2, IPT1, IPT5, IPT6, iqd17, IQD18, IQD19, iqd21, IQD22, IQD23, IQD24, IQD25, IQD26, IQD27, iqd32, Iqd4, IQD5, iqd8, IRE1A, IRX12, IRX14, IRX15-L,
ISPF, J11, JAL33, JAL34, JAZ12, JAZ6, JLO, JMJD5, JP630, KAK, KAT3, KCO5, KCS10, KCS2, KCS20, KCS5, KDTA, KEA4, KEG, KLCR1, KNAT3, KNAT4, KNAT5, KNAT7, KPHMT1,
KRP2, KT5, KUF1, KUP11, LAC1, LAC10, LAC16, LAC5, LAC7, LAC8, LACS6, LARP1a, LARP1b, LARP1c, LARP6b, LARP6c, LAS, LBA1, LBD11, LBD13, LBD18, LBD20, LBD22, LBD25, LBD27,
LBD31, LBD37, LBD38, LBD39, LBD4, LCBK2, LCD, LCR66, LDL1, LECRKA4.1, LEJ2, LEW3, LFR, LFY, LGO, LGT9, LHB1B1, LHCA2, LHCB4.1, LHCB4.2, LHCB4.3, LHCB6, LHT7, LIL3:1, LINC2,
LINC4, LIP1, LOG2, LOH1, LOL1, LOL2, LON1, LOX5, LPA2, LPA3, LPD1, LPPbeta, LRL1, LRP1, LRR XI-23, LRX1, LRX2, LRX3, LSF1, LSH1, LSH2, LSH6, LSP1, LSU1, LSU3,
LTA2, LTI65, LTI78, LTO1, LTP5, LTPG2, LUL1, LUL2, LUL3, LUL4, LUP5, LYK5, LZF1, MAA3, MAKR1, MAKR2, MAKR3, MAN7, MAP18, MAP1D, MAP65-8, MAP70-1, MAP70-2, MAPKKK15, MAPKKK17,
MAPKKK18, MAPKKK19, MAPKKK20, MAPKKK21, MAX2, MBD3, MBD6, MBD7, MBD8, MBD9, MBF1A, MBF1B, MC1, MC2, MC3, MC4, MCM4, MCT2, MDHAR, MED22B, MEE21, MEE23, MEE26, MEE32, MEE62,
MEE9, MEI1, MES15, MES5, MES9, MGD2, MGL, MGT4, MGT6, MIF2, Mik, MIND, MIOX2, MIR156f, MIR156h, MIR168a, MIR169b, MIR169i, MIR172b, MIR2111b, MIR398c, MIR447a, MIR777, MIZ1, MKK4,
MKK5, MKK7, MKK9, MKS1, MLO13, MMP, MNP, MORF1, MORF6, MOS2, MOS6, MOT2, MPK17, MPK3, MPK6, MPPBETA, MRH2, MRPL11, MS5, MSH7, MSI2, MSL4, MSL5, MSL6, MSS3,
MTA, MTHFR2, mtLPD1, mtLPD2, MTM2, MTO1, MTO2, MTR4, MUM2, MUR3, MURE, MYB0, MYB109, MYB112, MYB12, MYB120, MYB70, MYB73, MYB77, MYB96, MYB97, MYBC1, MYBL2, MYBR1, MYC2,
MYC3, NAC070, NAC073, NAC075, NAC089, NAC2, NADP-ME4, NAGK, NAGS1, NAGS2, NAKR2, NAM, NANA, NAP7, NAT12, NAT7, NATA1, NCED2, NCED3, NCED4, NCED5, NCED6, NCED9, NdhU, NDL1,
NDL2, NDL3, NDPK2, NDT1, NEF1, NEK3, NERD, NF-YB5, NF-YC1, NF-YC13, NF-YC4, NF-YC6, NF-YC7, NFU2, NGA1, NGA4, NHD1, NHL12, NHL2, NHL3, NHX5, NHX8, NIA1, NIA2, NIP6;1,
NIR1, NIT1, NIT4, NLP7, nMAT1, NP2, NP3, NPC1, NPC3, NPR1, NPX1, NRAMP2, NRAMP3, NRPA1, NRPB7, NRS/ER, NRT1.1, NRT2.5, NRT2.6, NRT2.7, NSH3, NST-K1, NTRA, NTRB, NTRC,
NTT, NUC, NUDT17, NUP1, NVL, OBP1, OBP4, OCT4, OFP1, OFP11, OFP12, OFP13, OFP15, OFP16, OFP7, OGG1, OMR1, OPR3, OPS, ORA47, ORP1A, ORP1C, ORP3B, ORP4A, OSM34,
OTP43, OTP81, OTS2, OWL1, P1R3, P5CS1, PA200, PAA1, PAA2, PAB3, PAB4, PAB7, PAB8, PAD1, PAD4, PAL1, PAL4, PANC, PAO1, PAO5, PAP15, PAP23, PAP9, PAR1, PARC6,
PARVUS, PATL1, PATL2, PBRP, PC1, PCFS4, PCK1, PCL1, PCN, PCNA1, PCS1, PD1, PDC2, PDC3, PDCB4, PDCB5, PDE320, PDE331, PDE334, PDIL1-3, PDIL1-6, PDLP1, PDLP4, PDLP6, PDS1,
PDX1.1, PDX1.2, PDX2, PE11, pEARLI4, PEP, PER64, PERK1, PERK11, PERK12, PERK13, PERK14, PERK2, PERK3, PERK4, PERK5, PERK7, PERK8, PERK9, PEX5, PFK2, PFS2, PG1, PG2, PGA4,
PGDH, PGIP1, PGIP2, PGL2, PGL34, PGM, PGP1, PGPS2, PHB3, PHB4, PHOS32, PHOS34, PHOT1, Phox4, PHR1, PHS1, PHT1;5, PHT1;8, PHT4;2, PHT4;3, PHYB, PHYD, PID, PID2, PIF4,
PIL5, PIN1, PIN4, PIN6, PIP1;4, PIP1;5, PIP2;4, PIP2A, PIP3, PIRL9, PK1, PK3, PLA-I{beta]2, PLA-I{gamma}1, PLAT1, PLAT3, PLC8, PLDDELTA, PLDP2, PLL1, PLL3, PLL5, PLP6, PLP8, PLP9,
PLSP1, PMAT2, PMD2, PME3, PME5, PMH1, PMI1, PMSR1, PMT1, PMT5, PnsL2, POLD4, POM1, PP2-A15, PP2-B1, PP2-B11, PP2-B15, PP2A-2, PP2C5, PP2CA, PPa4, PPCK1, PPCK2, PPD1, PPD6,
PPDK, pPLAIIIbeta, PPOX, PR5, PRA1.B1, PRA1.B3, PRA1.E, PRA1.G1, PRA1.H, PRA7, PREP1, PREP2, PRF3, PRF5, PRHA, PRK6, PRL1, PRMT10, PRMT3, PRP4, PRS3, PRX52, PS1, PSAD-1, PSAD-2,
PSAE-2, PSAH-1, PSAT1, PSB27, PSBO1, PSBP-1, PSBP-2, PSBW, PSD1, PSD3, PSF1, PTAC13, PTAC17, PTAC6, PTAC9, PTL, PTP1, PTR1, PUB19, PUB23, PUB25, PUB26, PUB29, PUB39, PUB49,
PUM13, PUM20, PUP4, PUX5, PWP2, PXY, PYD1, PYL13, PYL2, PYL4, PYL5, PYL6, QC, QKY, QUA1, QWRF2, QWRF6, QWRF7, RABA1g, RABA3, RABA6b, RABE1b, RAD23A, RAD23C, RAD52-2,
RALF23, RALFL25, RALFL29, RALFL33, RAP2.1, RAP2.10, RAP2.12, RAP2.4, RAP2.6, Rap2.6L, RAP2.7, RAP2.9, RAPTOR1, RAS1, RAT5, RAV2, RBE, RBK2, RBL1, RBL10, RBL14, RBL3, RBOH F, RBOHA, RBOHD,
RBP45A, RBP45B, RBP47C, RBP47C', RCA, RCAR1, RCF3, RD22, RD26, RDUF2, RECA1, RECQ4A, REF6, REP, RFC3, RFO1, RGA1, RGL1, RGL2, RGL3, RH36, RH39, RH8, RHA3A, RHA3B,
RHD2, RHL1, RHL2, RHL41, RIE1, RKF3, RKL1, RLK, RLK4, RLK902, RLP16, RLP45, RLP51, RMF, RMV1, ROC3, ROF1, ROH1, ROP9, ROPGAP3, ROPGEF1, ROPGEF12, ROS3, ROXY1, ROXY2,
RP1, RP2, RPA2, RPA70B, RPI2, RPL, RPL12-A, RPL4, RPN1A, RPS2, RPSAb, RPT2a, RRP41, RS2Z32, RSH2, RSR4, RSW10, RSZ22, RTV1, RUG1, RUG3, RUP1, RUP2, RUS1, RXF12,
SAC3C, SADHU1-1, SADHU1-2, SADHU1-3, SADHU10-1, Sadhu4-2, SAG21, SAHH2, SAM-2, SAMBA, SAP, SAP5, SAR1, SARD1, SAUR21, SBT4.12, SBTI1.1, SCA3, SCAMP3, SCL8, SCO2, SCO3, scpl42, SCR, SDG16,
SDG2, SDH2-1, SDH2-2, SDH4, SDHAF2, SDP1-LIKE, SDP6, SDR3, SDR5, SE, SEC15B, SELT, SERAT2;1, SETH5, SETH6, SFC, SFGH, SGR9, SHI, SHR, SHS1, SHT, SHW1, SHY2, SIEL,
SIK1, SIM, SIP1, SIP1A, SIP4, SIR, SK13, SK20, SK32, SK6, SKOR, SKP1, SKS1, sks13, sks5, SLD1, SLD2, SLD5, SLP2, smB, SMT2, SMT3, SNRK2.9, SOB3, SOB5,
SOL1, SOM, SOS5, SOUL-1, SP1L4, SPD1, SPDS1, SPDS2, SPDS3, SPHK1, SPL8, SPPL3, SPT, SPX3, SPX4, SPY, SQE2, SR1, SRC2, SRO5, SRP3, SRPK4, SRS6, SRS7, SSL2,
STE1, STIPL1, STL2P, STN8, STO, STP1, STP12, STT3A, STY1, STY2, STZ, SUC1, SUC2, SUC5, SUC9, SUE4, SULTR3;2, SULTR4;2, SUN1, SUS2, SUVH2, SUVR2, SVR1, SYCO ARATH, SYN1,
SYNC1, SYNC3, SYP122, SYP21, TAA1, TAAC, TAF15b, TAG1, TAP38, TAPX, TAT3, TBL1, TBL11, TBL14, TBL25, TBL27, TBL32, TBL38, TBL41, TBL5, TCP11, TCP14, TCP15, TCP2, TCP3,
TCP4, TCP8, TCP9, TDT, TED7, TEL1, TEL2, TEM1, TET12, TET15, TET3, TFL2, THA2, THE1, THX, TIC, TIC110, Tic20-II, Tic22-IV, TIC55-II, TIM, TIM13, TIM50, TINY2, TIP2,
TIP2;2, TK1b, TLP-3, TLP11, TLP2, TLP9, TMM, tny, TOC75-III, TOM22-I, TOM22-V, TOM3, TOM40, TPP2, TPR12, TPR14, TPR3, TPS11, TRM10, TRM11, TRM20, TRM22, TRM25, TRM27, TRM34,
TRP1, TRX z, TT12, TT4, TT5, TT7, TT8, TTA1, TTL2, TTL3, TTL4, TTN5, U11/U12-31K, UBC10, UBP13, UBP17, UBP18, UBP20, UBP23, UBP5, UCC3, UCN, UCNL, UCP5, UDG4,
UGE2, UGP1, UGT71B1, UGT71B8, UGT74B1, UGT75B1, UGT75B2, UGT78D1, UGT78D2, UGT78D3, UGT84A3, UGT84A4, UGT85A5, UGT88A1, UGT89B1, UMAMIT1, UMAMIT2, UMAMIT3, UMAMIT33, UMAMIT43-psi, UNE1, UNE10, UNE17, UNE18, UNE7,
UNE9, UP6, UTR1, UXS1, VAR3, VATG3, VCR, VFB1, VFB3, VGDH2, VHA-A3, VIT1, VPS35C, WAG1, WAT1, WAVH1, WAVH2, WDR5a, WIH1, WIH3, WOX1, WOX12, WOX13, WOX8, WPP1,
WPP2, WRKY11, WRKY15, WRKY23, WRKY3, WRKY35, WRKY42, WRKY53, WRKY54, WRKY57, WRKY58, WRKY6, WRKY69, WRKY7, XCT, XIP1, XK-2, XLG2, XSP1, XT1, XT2, XW6, XXT5, XYP1, YCF37,
YLMG1-1, YLS5, YLS8, YUC1, YUC3, YUC6, YUC7, ZAT6, ZEU1, ZF1, ZF2, ZF3, ZFHD1, ZFP6, ZFP8, ZIP3, ZIP5, ZW9
